GO term: mitocytosis
Species: Xenopus tropicalis
Database: Gene Ontology annotations
Description: A migrasome-mediated selective removal of damaged mitochondria process that maintains mitochondrion homeostasis in migrating cells.
Identifier: GO:0160040
Parent terms: is a mitochondrion distribution; is a establishment of mitochondrion localization; is a migracytosis
Aspect: biological process
Evidence codes: IBA biological aspect of ancestor

Genes annotated directly (1):
- epcip (exosomal polycystin 1 interacting protein): involved in, IBA
